Organism: Caenorhabditis elegans
Source: Gene Ontology annotations
Aspect: biological process
Evidence codes: IGI genetic interaction; IMP mutant phenotype

Genes annotated directly (4):
- dma-1 (LRRCT domain-containing protein): involved in, IGI with kpc-1 PMID:25232734; IMP PMID:25232734
- kpc-1 (Furin-like protease kpc-1): involved in, IGI with mnr-1 PMID:25232734; IGI with dma-1 PMID:25232734; IGI with sax-7 PMID:25232734
- lect-2 (Leukocyte cell-derived chemotaxin-2 homolog): involved in, IMP PMID:27451901; IMP PMID:27705746
- mnr-1 (Menorin): involved in, IGI with kpc-1 PMID:25232734; IMP PMID:25232734

Further genes annotated to more specific terms (1):
grdn-1

GO term: regulation of dendrite extension
Any process that modulates the frequency, rate or extent of dendrite extension.
Identifier: GO:1903859
Parent terms: is a regulation of cell growth; is a regulation of cell morphogenesis; is a regulation of developmental growth
Regulates: regulates dendrite extension
Child terms with annotated genes: positive regulation of dendrite extension (2)
